Organism: Homo sapiens
Source: DisGeNET, all sources
Class: Sign or Symptom

Score below 0.1, mostly text-mined (17):
PRNP, USH2A, CUX1, EFEMP1, TRPM1, MYO7A, NFKB2, OAS3, RPE65, PMEL, VEGFA, SART3, TPX2, SND1, TRPM3, ADGRV1, ASCC2

Disease: Visual symptoms
UMLS: C0422943
